# Learned Vocalization Behavior or Vocal Learning (GO:0098598)

Organism: Homo sapiens
Source: Enrichr library GO Biological Process 2026
Set type: genes annotated to a Gene Ontology biological process
Resource: http://www.geneontology.org/

Genes (9):
- CNTNAP2 (contactin associated protein 2)
- DCANP1 (dendritic cell associated nuclear protein 1)
- HTT (huntingtin)
- NEUROG1 (neurogenin 1)
- NRXN1 (neurexin 1)
- NRXN2 (neurexin 2)
- SHANK3 (SH3 and multiple ankyrin repeat domains 3)
- STRA6 (signaling receptor and transporter of retinol STRA6)
- TIFAB (TIFA inhibitor)
